# Atrial hypertrophy

Organism: Homo sapiens
Source: DisGeNET, all sources
Class: Disease or Syndrome

Score below 0.1, mostly text-mined (7):
ALK, CCN2, TLX2, RYR2, SLC8A1, TNFRSF12A, JPH2

UMLS: C0340278
